KCNK1
Homo sapiens, miEAA, miRTarBase mature

microRNAs (30):
hsa-miR-124-3p, hsa-miR-1277-5p, hsa-miR-1343-3p, hsa-miR-190a-3p, hsa-miR-204-3p, hsa-miR-3152-5p, hsa-miR-329-3p, hsa-miR-33a-5p, hsa-miR-340-5p, hsa-miR-342-3p, hsa-miR-362-3p, hsa-miR-377-3p, hsa-miR-3924, hsa-miR-3941, hsa-miR-4646-5p, hsa-miR-4666a-5p, hsa-miR-4759, hsa-miR-4789-3p, hsa-miR-4789-5p, hsa-miR-5011-5p, hsa-miR-5580-3p, hsa-miR-603, hsa-miR-6074, hsa-miR-6716-5p, hsa-miR-6742-3p,
hsa-miR-6783-3p, hsa-miR-6836-3p, hsa-miR-6852-5p, hsa-miR-8485, hsa-miR-939-3p
